Organism: Danio rerio
Source: Gene Ontology annotations
Aspect: biological process
Evidence codes: IBA biological aspect of ancestor; IEA electronic annotation; IGI genetic interaction; IMP mutant phenotype

Genes annotated directly (4):
- cdkn1a (cyclin dependent kinase inhibitor 1A): acts upstream of or within, IMP PMID:21170325
- mdm2 (MDM2 proto-oncogene): acts upstream of or within, IGI with ZFIN:ZDB-GENO-100503-8 PMID:21170325
- tp53 (tumor protein p53): acts upstream of or within, IMP PMID:18418056
- xrcc4: involved in, IBA; IEA

GO term: response to X-ray
Any process that results in a change in state or activity of a cell or an organism (in terms of movement, secretion, enzyme production, gene expression, etc.) as a result of X-ray radiation. An X-ray is a form of electromagnetic radiation with a wavelength in the range of 10 nanometers to 100 picometers (corresponding to frequencies in the range 30 PHz to 3 EHz).
Identifier: GO:0010165
Synonyms: response to X-ray radiation stimulus
Parent terms: is a response to ionizing radiation
